Organism: Homo sapiens
Source: ChEA3 tissue library, pancreas
Content: genes co-expressed with the factor in samples of this tissue

Co-expressed genes (300):
AURKAIP1, SLC25A11, MRPL28, ZNF593, MRPS34, FAM241B, POLR2L, APRT, THAP3, MPG, PUSL1, MRPL43, EMC9, ZNHIT2, SAC3D1, MRPS15, COA4, MRPL11, SNRNP25, NAXE, RITA1, NDUFS3, ELOB, NDUFS8, AKIP1,
C11orf98, UBE2J2, CUEDC2, PXMP2, MRPL21, EMC6, FBXO6, MRPL17, COX5A, ECHS1, MRPS16, ZNRD2, MRPL52, DUT, AKR7A2, UBL7, MED19, NMRAL1, ELP5, IMP3, PGP, COX8A, RPUSD2, RPP25, TRMT112,
FAM24B, NUDC, TMEM121, UROS, LSM10, LAGE3, NTHL1, ALKBH2, PSMB2, NDUFB10, NUDT16L1, FUOM, DYNLL1, DCPS, FLYWCH2, DCTPP1, FIBP, UBTD1, PAM16, STUB1, TSR3, PPCDC, CDKN2C, SIVA1, BCKDK,
YIF1A, NAA38, EXOSC1, FAM174C, UQCC4, PFDN2, SFXN4, ECI1, NDUFAB1, ZNF771, NUDT8, TBCB, ANTKMT, TSEN34, COX6A1, CLPP, MRPL55, BANF1, AIP, MAD2L2, NME4, EMC8, RPP30, SPAG7, BACC1,
NOP10, SRSF9, ARL2, ERI3, MRPS24, SNRPF, MYG1, ACBD6, SNAPIN, PTPMT1, TIMM10, MRTO4, MGMT, MRPS11, TSSC4, EXOSC4, PPCS, PRR13, EBPL, CHCHD1, BAD, PFN1, TRAPPC2L, FAU, CD320,
STK32C, MRPL12, PRELID1, PRDX5, HIKESHI, SELENOH, CIAO2B, KTI12, HYLS1, TIMM8B, METTL26, FBXO43, VPS72, PSMD4, MRPL9, CIAO2A, MRPL46, TAF10, MTX1, LSM4, MLST8, RNASEH2C, PAGR1, BOLA2B, CKLF,
DTYMK, NDUFB8, LAMTOR2, CDK4, NSMCE4A, POLR3K, GSTO1, SGF29, C1orf53, C1orf122, MISFA, NPM3, PYM1, ANAPC15, MECR, PSMB6, POLR2I, EEF1AKMT2, TSFM, ATP5MG, GFER, ACOT2, SCAMP3, MRPL38, EEF2KMT,
MED11, SSNA1, NXT1, NBEAP3, PMF1, PCBD1, IFT25, MRPS12, MRPL2, REXO2, EIF3F, POP7, CCDC124, GLRX2, MRPS26, CWC15, ADPRS, ARL6IP4, POLR2E, C1orf50, SHISA4, PARD6A, NUDT17, LSM2, JTB,
GNG5, NUDT22, JMJD4, ATP5MK, FAAP20, MRPL37, TMEM147, SLX9, UQCC3, RPS2, SCNM1, DGCR6L, TMEM39B, UROD, PSMA7, CUTC, COPS6, C1orf52, PMF1-BGLAP, TMEM223, GTF2A2, ISCA2, TMEM216, JMJD7, TFPT,
HIRIP3, NAA10, TMEM256, RPL13AP20, GCSH, NOSIP, RABIF, ST20, PAOX, TXNDC17, PEX16, DPM3, TXNL4A, CENPS, COMMD4, BOLA1, HSPBP1, ZNF215, NABP2, TIMM23, NUDT1, TIMM22, MRM3, NT5C3B, COX4I1,
WRAP53, PPIH, MRPL23, C16orf95, ACYP1, DUSP23, NHP2, SNF8, RP11-613M5.1, MRPS18A, CACYBP, RER1, H2AC25, PPP1CA, HACD1, OR7E38P, GLRX3, ROM1, LAMTOR1, DNPH1, NDUFAF8, TTC9C, ATP5F1D, MRPL20, ZFPL1,
MSRB1, NUBP1, FBXL15, RPLP1P6, NTMT1, AC004967.7, CHLSN, PSTK, RPP25L, OVCA2, HRAS, SYCE1L, DCXR, STRA13, NUDT14, ITPA, PMVK, MESP1, RPP38, THAP11, CCDC34, PSRC1, NDUFC2, CCNQ, POP5

Transcription factor: ZNF511 (zinc finger protein 511)
